Organism: Mus musculus
Source: Mouse Genome Informatics, Mammalian Phenotype annotations of single-gene genotypes
Further genes annotated only to more specific terms: 486

Genes whose perturbation gives this phenotype (22):
- Ffar2 (free fatty acid receptor 2): Ffar2<tm2Lex>/Ffar2<tm2Lex> PMID:19917676
- Egr1 (early growth response 1): Egr1<tm1Jmi>/Egr1<tm1Jmi> PMID:17420284
- S100a9 (S100 calcium binding protein A9 (calgranulin B)): S100a9<tm1Hogg>/S100a9<tm1Hogg> PMID:12640137
- Myh9 (myosin, heavy polypeptide 9, non-muscle): Myh9<tm1.1Mjk>/Myh9<+> PMID:21908426; Myh9<tm1.1Mjk>/Myh9<tm1.1Mjk> PMID:21908426; Myh9<tm7.1Rsad>/Myh9<+> PMID:21908426; 2 more
- Samd9l (sterile alpha motif domain containing 9-like): Samd9l<tm1Homy>/Samd9l<tm1Homy> PMID:24029230; Samd9l<tm1Homy>/Samd9l<+> PMID:24029230
- C3 (complement component 3): C3<tm1Crr>/C3<tm1Crr> PMID:16872848
- Asxl1 (ASXL transcriptional regulator 1): Asxl1<tm1.1Mjxu>/Asxl1<tm1.1Mjxu> PMID:24255920; Asxl1<tm1.1Mjxu>/Asxl1<+> PMID:24255920
- Tifab (TRAF-interacting protein with forkhead-associated domain, family member B): Tifab<tm1.1Dsta>/Tifab<tm1.1Dsta> PMID:26458771
- Cxcr4 (C-X-C motif chemokine receptor 4): Cxcr4<tm1.1Bala>/Cxcr4<+> PMID:22438253
- Gfi1 (growth factor independent 1 transcription repressor): Gfi1<tm4Tmo>/Gfi1<tm4Tmo> PMID:16397623
- Itgam (integrin alpha M): Itgam<tm1Myd>/Itgam<tm1Myd> PMID:16872848
- Itgb2 (integrin beta 2): Itgb2<tm2Bay>/Itgb2<tm2Bay> PMID:9653089
- Rac2 (Rac family small GTPase 2): Rac2<em1Shl>/Rac2<+> PMID:30723080
- Dcc (DCC netrin 1 receptor): Dcc<Tg(H2-Kb-Jak2*V617F)1Shmd>/Dcc<+> PMID:18033315
- Stk24 (serine/threonine kinase 24): Stk24<Gt(AM0826)Wtsi>/Stk24<Gt(AM0826)Wtsi> PMID:24176643
- Lyst (lysosomal trafficking regulator): Lyst<bg>/Lyst<bg> PMID:5590154; Lyst<bg-J>/Lyst<bg-J> PMID:8806787
- Tspan9 (tetraspanin 9): Tspan9<em1Tshu>/Tspan9<em1Tshu> PMID:34048705
- Pfdn1 (prefoldin 1): Pfdn1<Gt(GTR1.3)1Rul>/Pfdn1<Gt(GTR1.3)1Rul> PMID:18566413
- Smap1 (small ArfGAP 1): Smap1<tm1.1Sata>/Smap1<tm1.1Sata> PMID:23434593
- Abcg5 (ATP binding cassette subfamily G member 5): Abcg5<trac>/Abcg5<trac> PMID:19846887
- Cebpe (CCAAT/enhancer binding protein epsilon): Cebpe<tm1Kgx>/Cebpe<tm1Kgx> PMID:9371821
- Lbr (lamin B receptor): Lbr<ic-J>/Lbr<ic-J> PMID:12490533; Lbr<Gt(XE569)Byg>/Lbr<Gt(XE569)Byg> PMID:18621876; Lbr<lym3>/Lbr<lym3> PMID:22105998; 2 more

Phenotype: abnormal neutrophil morphology
any structural anomaly of the immature or mature forms of a granular leukocyte that in its mature form has a nucleus with three to five lobes connected by slender threads of chromatin, and cytoplasm containing fine inconspicuous granules and stainable by neutral dyes
Identifier: MP:0005065
Synonyms: abnormal neutrocyte morphology; abnormal neutrophil leucocyte morphology; abnormal neutrophil leukocyte morphology; abnormal neutrophilic leucocyte morphology; abnormal neutrophilic leukocyte morphology; abnormal polymorphonuclear cell
Parent terms: is a abnormal granulocyte morphology; is a abnormal phagocyte morphology
Child terms with annotated genes: abnormal neutrophil differentiation (9); abnormal neutrophil cell number (496)
